basal lamina
Danio rerio, Alliance of Genome Resources curated wild-type expression

Acellular anatomical structure that consists of a thin sheet of fibrous proteins that underlie and support the cells of an epithelium. It separates the cells of an epithelium from any underlying tissue.

Identifier: ZFA:0001485
Synonyms: basal laminae
Parent terms: is a acellular anatomical structure
Child terms with annotated genes: pronephric glomerular basement membrane (2)
Aspect: zebrafish anatomy

Genes expressed here (2):
- pou3f3a (POU class 3 homeobox 3a): (Adult, RNA in situ) PMID:9507055
- col14a1a (collagen, type XIV, alpha 1a): (Larval:Protruding-mouth, immunohistochemistry) PMID:23325806

Further genes annotated to more specific terms (2):
nphs1, nphs2
